Set: negative regulation of hormone biosynthetic process
Species: Homo sapiens
Database: Harmonizome dataset GO Biological Process Annotations
Description: Any process that stops, prevents, or reduces the frequency, rate or extent of the chemical reactions and pathways resulting in the formation of hormones. (Gene Ontology, GO_0032353)
Link: http://amigo.geneontology.org/amigo/term/GO:0032353
Set type: biological process
Association: gene-biological process associations from curated gene annotations
Measurement: association by literature curation

Genes (8):
- ATP1A1 (ATPase Na+/K+ transporting subunit alpha 1)
- BMP2 (bone morphogenetic protein 2)
- BMP5 (bone morphogenetic protein 5)
- CACNA1A (calcium voltage-gated channel subunit alpha1 A)
- DKK3 (dickkopf Wnt signaling pathway inhibitor 3)
- PDE8B (phosphodiesterase 8B)
- REST (RE1 silencing transcription factor)
- WNT4 (Wnt family member 4)
